# NORETHINDRONE ACETATE

Organism: Homo sapiens
Source: DGIdb

Targets (6):
- APOE (apolipoprotein E): NCI
- G6PD (glucose-6-phosphate dehydrogenase): NCI
- SERPINE1 (serpin family E member 1): NCI
- AR (androgen receptor): DTC
- EDN1 (endothelin 1): NCI
- PGR (progesterone receptor): agonist; ChEMBL
